# hereditary systemic amyloidosis 1

Organism: Xenopus laevis
Source: Alliance of Genome Resources disease annotations
Evidence codes: IEA electronic annotation

An amyloidosis that is characterized by a loss of sensation in the extremities, cardiomyopathy, nephropathy, vitreous opacities, and CNS amyloidosis resulting from abnormal deposits of amyloid protein in the body's organs and tissues and has material basis in autosomal dominant inheritance of mutations in the TTR gene.

Associated genes (2):
- ttr.L (transthyretin L homeolog): implicated via orthology, IEA based on TTR (Hsa)
- ttr.S (transthyretin S homeolog): implicated via orthology, IEA based on TTR (Hsa)

Identifier: DOID:0050638
Synonyms: amyloidogenic transthyretin amyloidosis; ATTR amyloidosis; ATTRm amyloidosis; Corino de Andrade's disease; familial transthyretin amyloidosis; familial transthyretin cardiac amyloidosis
Parent terms: is a autosomal dominant disease; is a heart disease; is a Familial Amyloid Polyneuropathies
